Set: CREBBP K562 hg19
Species: Homo sapiens
Database: Enrichr library ENCODE TF ChIP-seq 2015
Set type: target genes near binding peaks of a transcription factor in ChIP experiments
Resource: http://genome.ucsc.edu/ENCODE/downloads.html

Genes (1999):
MIR2114, KPNB1, MIR3126, TMEM221, NLRC3, DEDD, ZNF579, IL5RA, LOC728724, CHD2, FBXO41, SNORD114-31, MIR3664, CACNB1, GAK, SNORA63, ARHGEF17, BLVRB, N4BP2L2-IT2, BTBD9, MIR185, SNORD114-16, SSPOP, ZNF410, H4C3,
LOC388276, TJAP1, SNORA16A, LOC439990, ATP12A, AAR2, MIR4530, MIR3191, LUC7L2, SCN2B, ABCB11, NCDN, HOXB9, GABARAPL2, KCTD1, TSNAXIP1, C9orf43, MKRN1, GFAP, KIT, MIR4675, LOC100506548, RPL12, IL17RC, EBI3,
MIR3202-1, TTI1, LOC100335030, LOC100507240, POLDIP3, SLCO2A1, SNORD114-12, LOC253039, RTL5, APOA2, RNASEH2C, DXO, DONSON, OR1I1, DSCR10, MIR3190, BFAR, ST3GAL2, JPH3, KIF5A, TRIP4, MIR4426, TOMM40, SNORA60, POP1,
TEKT4P2, OSGEP, CPT2, TFAM, PSAP, PISD, SNORA54, CNOT4, LOC400238, SPTBN4, MIR3175, SLC45A1, LINC00311, DNLZ, PALM3, ALDH6A1, CAGE1, RPL22, CTF1, NR2C2AP, BPIFB4, THAP8, MIR3165, SLC38A5, ARPC4-TTLL3,
LOC401052, ATP8B3, RNF187, FASTK, UBQLN1, ALAD, PPM1N, HINT2, UBP1, TSC1, PDIA4, TEKT1, NSUN4, ZNF398, CFAP141, TMEM238, COL6A1, TMEM52, H2BC8, BAGE4, UQCC3, MIR4670, MAGEA12, DHRS13, FOSB,
SH3BGR, IQCC, HDDC3, AGER, ZNF107, TRIM15, LOC283050, LYVE1, ZBTB48, HDAC3, GLB1, LIN52, MIR3138, MIR4318, FUBP3, SNORA70, GGN, FOXN3-AS2, SLC9A1, DPH6, UQCC2, MGRN1, MIR3173, BTBD1, MIR142,
AARS2, CRLF2, GALNT12, MPND, MIR181B1, ZSWIM1, NR4A3, ATN1, MSN, MIR205HG, EOLA1, CTU1, DDX52, CMPK1, SGMS1, SNORA61, LOC654342, SEC13, GPBP1L1, NFS1, SPRY4, LOC284865, DDIT3, GTPBP3, FRS3,
TXN, VMAC, MIR4672, DSCR9, FKBP15, PPOX, CDC20, SSBP1, MIR3162, RHOG, ZNF619, LUZP1, MIR4253, SNORA26, SSMEM1, MIR664A, RPS8, KLC4, GAA, FAR1, LOC100505746, MAPKAPK5, ZNF451, ANKRD24, GSC2,
GRIK1-AS2, SNX8, LINC01530, ZYG11B, MIR4741, MIR504, DRC10, YARS1, SUPT16H, PRKCG, SNORD114-26, SCN3A, LRRC37A5P, IDS, RGS8, ZNF35, SWSAP1, FSBP, JUND, LOC100130581, AHNAK, SCN1A, MIR4262, GAR1, ATF7,
MSMO1, MUM1, ARHGEF26, TTC41P, LOC283731, POLR2M, NR2E3, MIR4273, EPB41L4A-AS1, SNORA27, TXNIP, FLJ40852, OCA2, ID1, MIR25, APLP1, FTCD, WASHC5, MIEF1, ACSL6, MIR548N, ITSN1, CACNG1, CHEK2P2, HKDC1,
MIR21, UBE2I, ORC4, STIL, FAM76B, MIR4263, WFDC9, CHCHD1, SPATA21, CTDSPL, CYB5B, NEU1, LOC219347, KATNAL1, APRG1, ACTL7B, ATXN7L2, MIR3939, DHX9, ZNF766, CDK5, SLC7A6OS, RBM25, TRIM25, SNORD114-13,
GPSM1, LRSAM1, SPATA20, ABCF2, OR56A5, KYAT1, AHI1-DT, AGFG2, PIK3CG, PAX8, MIR1301, MIR665, GALR2, MIR3154, SNORA28, HNRNPK, ERP44, LRRFIP2, PET117, SARNP, MMP24, RBM33, SNORA84, HDGFL2, TCEA2,
PKNOX2, ZBTB4, TRAPPC6B, COP1, AMN1, EIF2AK4, RAB5A, SRF, VAC14, RPL37, LINC02393, BAGE3, EGR1, MIR3151, LOC100507373, NEK8, MOBP, DPP7, FBXW5, LINC02908, MIR337, DCLK2, RBBP8, LOC338799, CCDC85B,
PDXP, ADRA2C, PCNT, SNX13, SNORA6, RPS26, VCL, MARK2P9, HIGD1B, OR1J4, SNORA78, RTL10, GNAI3, CETN3, LOC100507495, ARHGEF37, SRGN, SCAI, SNX30, MPI, SOWAHD, METTL4, PRMT7, ZFPM1, CYP2G1P,
MIR4257, HHIPL2, SNORA50C, PPM1B, TTI2, BIRC6, MPZ, SNORA62, PTPRN2, SPACA9, PPP2R1A, MIR3193, HMGCS1, LOC100287559, HIVEP1, LINC02860, MIR4251, MIR3194, ANKRD11, SNTB2, PMPCA, SLC39A6, KCND3, PTPRCAP, CDCA2,
TBC1D10B, CBLL1, LINC00161, ROCK1P1, H3C10, OR13D1, MIR3975, RNU12, HRH4, ABCB4, SUMO2, SEC24C, LIG1, SLC25A11, POLR2A, MESD, TYROBP, NPHP1, SLC7A4, ANKRD62P1-PARP4P3, NRG4, MLLT11, DCAF17, OR9G1, SLC4A2,
AURKAIP1, RNF111, KRTAP5-11, NSMF, SULT6B1, SNORD114-15, NSMCE2, PCGF3, VSIG8, ST8SIA2, IL11RA, IGFLR1, DDB1, STXBP1, TRIM14, LAMTOR5, SERTAD3, LINC01547, MIR4258, DISP3, DYNLL2, PHF20, FRZB, MIR4274, GABPB1,
MIR663A, SLC45A3, GABPB1-IT1, MTCL2, MIR563, TRIM78P, GLYATL2, ZKSCAN7, SLC61A1, ATF5, ATP6V1B2, BSCL2, SLC27A1, CDK5RAP3, LOC400548, TBCC, C1orf210, ST7-OT4, MOV10, TRMO, ANAPC2, CUL7, SNORA20, ITGB2, DGCR2,
NDUFA8, BAHD1, UTP25, ELK1, OR1N1, MAST1, LINC01433, LSM1, ZDHHC12, INO80, GDF15, FAM181A-AS1, CIZ1, ZNF467, ANP32A, ZNF32-AS3, SEPTIN1, LOC100507466, BICDL2, CLPSL1, TSPAN1, CACNG3, PCBP3, LOC100133308, EGFEM1P,
HYLS1, LOC100130954, ARL6IP6, FRS2, HSD11B1L, LOC400891, ATG9B, TTLL4, CPN2, MIR4738, PSMD5, SNORA7A, ADAM17, KIAA0319L, DGCR5, TUBB4B, P2RY11, ZSCAN20, SNAP23, BTBD7, RAPGEF1, PAX7, SCN2A, GNB1L, LOC283761,
LOC388849, CLASRP, TFR2, ZNF750, PEF1, FBXO24, SDE2, TYK2, SERP1, MRPL50, TMEM234, PRR29, ZNF557, GORAB, MIR138-1, MIR1913, DDX11L9, UGCG, LOC644838, DCAF8, SNORA50A, MIR765, CA11, JAK2, C4orf33,
ZNF528, PTPA, PRR5L, SCN10A, KRTDAP, FCMR, MIR3145, SNORA80A, NDUFB2, ARHGDIG, DDIT4, MARVELD3, CLSTN3, SNORD114-25, SNORD4A, TAS2R39, SNORA57, ARHGAP40, CILP2, TXNRD2, CD14, KCTD9, SLX9, H2AC13, LIG3,
RAB3B, FGD3, FKBP5, SEMA4B, ZNF41, ATXN2L, DHCR7, TPD52L2, SURF2, BRAF, APRT, MORF4L1, SIGLEC12, RAB4B, GADD45A, BBS5, SNORA56, NPL, CSTB, PTBP3, CLSTN2, RNU11, MIR93, ARHGDIA, BEX2,
NBPF1, LRRC2, FBXW2, ADARB1, PTRH1, SIGLEC5, PEX26, VCP, NIPSNAP3A, NKIRAS1, RUVBL2, SPATA2L, MIR4261, BUB1B, NEU3, CBFA2T3, GTPBP10, LOC100499227, TSPOAP1, ELOF1, TIPRL, TTC16, LOC100288842, TRIM7, DCAF10,
MRPL2, JPH2, MIR3121, PRR19, SLC35B3, NCS1, CHD4, H2AC17, OR6B1, SNORD114-20, CCDC61, EBNA1BP2, TMEM267, PARK7, CKS1B, CD300A, TTF2, BCL7C, PIP5KL1, LOC100132526, TYRO3P, MON1B, AIFM3, FANK1, TADA3,
KIR3DL1, ANKRD34C, SOAT1, METTL25B, HECTD3, EMC1, ZC3H12A, RBM18, SPTAN1, SNORD72, SENP8, H1-5, LOC100507564, TOP2B, MAP4, LRRC18, MIR1226, CRABP1, TRIOBP, TSSK2, OR52A1, DDX50, LRRK1, MIR4677, ACYP1,
NCOA5, ZNF146, MIR4442, PMFBP1, CIDECP1, POLR3K, SLC12A5, CCDC32, PTPN23, DGCR6L, IL4I1, CCDC57, NKAPD1, MAPDA, MIR2861, RAVER1, SEPTIN4, RANBP10, TBXA2R, SEC22B, PPP3CA-DT, UGDH, ADH5, HDGFL3, MIR99B,
SNORD114-21, TMEM53, LAPTM5, SPMIP8, EIF3F, OR9A4, OR4C3, SPATA17, DCLK3, FTL, ATG7, RPL13, STAT3, TMEM168, PAN2, ATP6V0B, SMIM11, MRPS15, TPCN1, BDP1, CBX3P2, DDX39B, MBOAT7, SP3, LOC100133315,
KRT10-AS1, ACP4, DPP9, MIR1470, ARPC4, ICAM5, SIGLEC16, MED15, MEGF9, MIR3120, CIDEC, MIRLET7E, FLJ36777, CCDC159, MOSMO, CIAO2A, PRDX1, INPP5E, CCT5, AMOTL1, MIR150, CCR1, MIR3188, BLOC1S3, CAMSAP1,
PARP1, MYO7B, EXOSC3, C2CD2, FAN1, SLC35B4, PLAU, SYPL1, ABHD2, SNORD114-22, ENTPD3-AS1, CSNK1G2, SNORD114-17, EVI5L, LRRC4, SYF2, AUH, RMI1, LOC150197, LINC00955, UFSP2, ZBTB7B, NIBAN2, WDR35, LOC401074,
MIR126, TRIM33, NDUFV2, ANKRD33B, NRADDP, FAM47C, EIF3I, IPPK, SIK3, H2BC17, LOC100270746, SLC37A3, LOC100272217, MIR4299, SCN4B, DNAI7, TAS2R3, LOC644714, SLC11A2, GARNL3, PCSK4, ACAP2, MIR92B, CDR2L, TTC23L,
UBE2M, ALDH16A1, SIN3A, TUBB3, ARHGAP28, ZNF574, PPM1D, SCAF4, MIR762, WTAP, RAB11A, LINC00862, DLEC1, CENPU, FAM89B, PA2G4, MEA1, H2AC6, ZNF697, CALN1, PAFAH1B3, TRPV6, LOC100289211, ARRDC1-AS1, PLK1,
ITPKC, AKR1C8, ZNF7, LOC650623, SMCHD1, GGT7, MIR181A1, BAGE2, HEMGN, CLHC1, FLJ36000, KRTAP26-1, SNORD114-27, MAPRE2, USP4, STK38, CDC42BPA, EIF4B, MIR4289, UROD, RBM3, MTCL1, DHX34, ZNF576, ACTR3,
PKHD1L1, ZFP36, ZNF425, SNORA13, RBP5, SNORA44, LRRC25, MSS51, DYNC2I1, TSLIG1, FXYD5, FOXJ1, KIN, LOC84989, C8G, MMADHC, MIR9-1, NDUFS3, MADD, MSANTD3, ANKMY2, ST7-AS2, BATF2, GYS1, TMEM87B,
MTRNR2L2, MTRNR2L1, ARL6IP1, PLTP, KIR3DX1, WNT16, MIR1286, NFKBIE, PIH1D2, ZNF419, PLK5, SNHG12, C5orf15, PRO0611, QRFPR, CALY, TANGO2, LOC100132781, SCN5A, H4C8, RAB4B-EGLN2, LOC100271832, FSIP1, MDS2, TPTE,
ST7, BRMS1L, MIR3125, SNRPA, NTMT1, C22orf39, GNG3, LNPK, LOC440600, ABCA7, SFTPD, MIR3687, AP2A1, UBQLN2, NDUFA5, SLC45A2, FBXL12, B3GNT1, ACTMAP, ENAH, SLC66A1, BCL2L13, SNORD114-29, DDX11L2, ZNF295-AS1,
ARMH1, MIR4298, PAX5, MIR125A, AKAP4, ZCCHC17, IGSF9B, TMED7, PTPDC1, ARHGEF40, HINT3, MIR212, ULK4, DYNLT2B, HEXIM1, MRPS9, TCAM1P, ATF1, CTU2, SPATA24, POT1, EXOC3L2, SPRED1, VSIR, SNORA35,
ZNF385D, MIR26A1, MRPL46, PARP6, PTH2, MIR3714, PAAF1, AK2, METTL8, MIR3123, SURF1, PDE8A, MIR132, TRAPPC9, ZFYVE21, SNORA81, RPS7P5, SCG5, ARVCF, ITGB1BP2, STK40, CACNA1F, TSEN34, LOC100133461, TRAPPC6A,
PIWIL4, CYTH2, NRGN, OIP5-AS1, ZNF687, LOC148413, MIR4278, MARK2, OR9G9, THAP6, NDUFS4, COA4, KCNC3, MIR3189, RPL10A, CASP14, MIR3945, MIR3177, VTCN1, TBC1D3F, FNIP2, STOML2, OSBPL6, SON, NRBP1,
DEMA1, SCMH1, ARHGEF33, RASGRF1, RNF32, MIR3652, AASDHPPT, APOM, UBC, NXF1, NUP155, MIR22HG, PI4KA, RPP30, LOC100192426, TLK1, SYDE1, ENHO, NOXA1, YPEL5, PRKRA, PALD1, SNORD100, KDM7A, RMC1,
SNORA38, RPL41, DYNLT4, SS18, PPP6R1, ZNF613, BCL10, DNAJC9, DEFA5, DHX29, LY6G6C, PRRC1, AGPAT3, MED8, SND1-IT1, CRHR2, SPACA6, BRWD1, TIMM8B, RNF167, MPV17L2, TFEB, WDR62, FKRP, KCNK12,
EGFLAM, BABAM1, RNF32-DT, HOXA2, SLC16A13, SNRNP40, ADH4, PEX1, MICAL3, CRTAM, GLYATL3, H2BC12, CCNL2, FBXO5, EIF3E, CCNQ, CCDC47, LOC100134229, MIR3651, C12orf76, MIR5047, ARFGEF2, AP2M1, DNAJC21, TMEM273,
PRSS33, C21orf58, ZNF691, BLCAP, KCND1, PIK3R3, MIR4441, LOC100130987, WDR81, TRIM45, TPGS2, PFN3, MNS1, ZMYM6, H2AC20, H2BC13, MALAT1, UQCRC2, CALD1, LOC730091, HS1BP3, DUSP1, NPAS4, PHPT1, ATF2,
RPTOR, KLF1, SNORD114-19, OR1N2, JMJD8, TTF1, COQ8B, VANGL1, ATP6V1G1, UBXN2B, GIP, BTBD6, ZNF549, ABHD5, KPNA6, PPT1, BCRP2, ANP32B, ZNF512, XPA, SLURP1, ZWILCH, LOC100134713, TMEM132A, FNBP1,
SLC19A1, RPL35, SNORA79, PPIH, MAPKAPK5-AS1, SBK3, ISG20L2, UBFD1, PLEKHM2, ANKRD30BL, NR6A1, CDH15, GOLGA4, WIZ, MIR3142, SCNN1G, LOC100507331, SNORD114-14, PPP3CB, B3GALT4, ARHGEF25, SNORD18A, C6orf89, EEIG1, ZC3H10,
PTMS, SSR4P1, SNORD46, DLG4, RPS27A, PRR7, SF3B6, SPATA16, CYP4F2, GTSF1, LTN1, ELL, FAM53C, ENTR1, MYO7A, NRDC, SCGB1C1, KAT7, LOC100131434, C7orf33, RSPH1, PSPN, TAGLN2, CTNNBIP1, EML3,
MTCH1, MIR3676, KBTBD3, FAM241A, SNORA33, ENKUR, SNORD114-11, RNFT2, ESS2, TOR1A, MLF1, RNU4ATAC, DCTN6, PDCD10, SLC38A8, PPP2R2A, KAT6B, MARCHF9, RPL15, SNORD37, CARM1, SNORD105B, HMGN1, TMEM205, ARHGEF12,
INGX, ANO8, UBXN6, UBB, PRMT2, NDC1, HDC, EPB41, STXBP3, HSPA5, MANBA, PCYOX1L, MAP3K20, SNORD68, SHC1, GK5, ETV4, LRRC8A, SNORD42A, NCLN, AKR1B15, GTF2H1, SRSF3, LRRC73, BSDC1,
CNOT3, GNG10, ASIC3, LOC150185, BZW2, ROM1, TMEM59, STRBP, TCP10L, ADRA1D, CYP4F12, KATNB1, KIAA1958, TXNDC2, SNORD4B, NLRC5, TOB2P1, TRAPPC3, NUAK2, PIN1, RFX1, AXDND1, FBXO46, ABL1, CCDC167,
ARHGEF10, SLC31A2, GART, CFAP144, INF2, ZBTB47, LOC100506668, MIR4270, CRELD1, SNORD114-18, MLH1, ADGRE1, CHMP3, CALM2, ARHGAP33, SEPTIN5, RAB5B, FBXL13, PARP2, RALGPS2, SNORD114-23, GIMAP7, TMEM38B, HHIPL1, CLEC2L,
MIR4281, BZW1, CDK4, LINC01558, KRTAP10-12, ZNF318, MTREX, TDRD7, CACNG4, NFYC, RTL9, ETFRF1, SERPINA12, DEFB119, MICAL2, LOC100507346, PITRM1, SYT15, EHMT1, KRT10, GIPR, KLHDC3, TMEM167B, EIF2AK2, AZU1,
SLC35H1, ST8SIA6, TGFB1, ADAMTS4, TMEM140, OR1J2, THAP10, TRIP11, TM9SF4, CNOT10, NFE2L2, SNORA65, RFX2, LOC283738, MIR4287, DDX11L1, SNORA29, RPL4, VMA22, NUP188, GH1, USP6NL, CALCRL, P4HA1, SNAR-F,
DNAAF3, HTT-AS, SLC3A2, INVS, MIR3202-2, LRRC49, MIR3140, SSR3, CWC15, POP4, PRMT6, MPZL2, NUMBL, MIR106B, ATP5F1C, UMODL1-AS1, GRM8, ADSS2, CNRIP1, CENPW, H2AC11, EIF2A, ENAM, AKAP11, LYZL4,
SLC31A1, AP3M1, LMTK3, SGPL1, PDE4A, NUP205, UGP2, ZSCAN22, TBATA, MFAP3, PLCB2, CEP43, KMT5C, ST7-AS1, ZDHHC24, VPS33B, STT3B, SCLT1, PJVK, IMPACT, NECAB2, ENOSF1, NGEF, PLEK, ADNP,
NFKBIB, IRGQ, UBR3, CSRNP1, MAP1LC3B2, ATF3, ADH6, ATPSCKMT, MTRFR, HYCC1, COBLL1, ZNF189, ABCA15P, YWHAQ, SNORA71E, MIR3186, HDAC7, NDC80, PKNOX1, C16orf46, ANKRD7, RPL7L1, SLC27A4, SIGLEC11, DBP,
TMEM69, SNX16, PPP1CA, NEMP1, USP48, LOC201477, BAG4, LOC653486, EIF1, HSF2BP, LOC339290, LOC387647, SPAG5-AS1, MIR548F1, CRISPLD2, MAST2, AJM1, MIR1205, ANAPC5, TK1, LINC00229, RPLP0, SLC26A8, SIRT2, EFCAB14,
RBBP4, ELP6, CFAP410, BST1, OTUD5, GUCA1A, MRPS11, BAGE, VWA8, LUZP6, ITPR3, FMC1, OR1K1, SNORD111, ACTN3, MAP7D1, MIR663B, ACIN1, EPM2AIP1, SELPLG, IFT56, TUT1, SUSD1, PIK3R1, RBM15,
ZPR1, COX7A2L, CBLIF, ARHGEF16, PRRC2C, PRMT5, FAM168A, KMT5A, LINC02913, RPRD1A, SDHD, HSP90B1, LRRC46, LOC93432, ZBTB3, ADIG, HIGD2B, MIR4521, NSG1, C12orf57, DOLK, HDAC8, MNMIP1, H2AC12, GATA1,
FAIM, MRTO4, GTF2E2, SP2, ZNF595, GH2, KRT9, CD52, HNRNPAB, SNORD98, NRM, C11ORF48, AGTRAP, NR2C2, MTRNR2L6, CEP57, ESYT1, SACM1L, RPS9, MIR3176, POP5, CALR, CNPY1, RFC5, MRRF,
GTF2A2, MTSS1, GFER, AP1M1, TTC9B, BTBD8, DACT3, SNORD104, SCN7A, P2RX6, POLE3, LOC100506068, CX3CR1, ROMO1, PIH1D1, H2BC4, LOC284801, LOC646626, NSD3, S100B, BRPF1, DDX42, PNPO, MAT2A, RBM41,
MICOS13, RRP36, MCU, DKFZP434A062, LITATS1, AK8, NPFFR1, MIR4781, DNAJC9-AS1, MAPRE1, STRN4, HPS5, MKNK2, SNORA3B, PHF19, BAGE5, LOC100128675, ABCC11, MIR3143, ACVR1B, SERPIND1, PHC2, SNRNP25, PEA15, C1orf216,
JMJD1C, NCOA1, TMEM125, RRP1B, RNF5P1, SNORD114-10, MIR4288, MIR3115, MIR570, FARSA, CRYZL1, MZF1, PSMC4, SNX32, COMT, WFDC10A, TLE3, ZNF304, DENND2A, MLLT10P1, MTR, MUL1, BTBD19, BET1L, PAN3,
ARHGAP18, NAA38, FAM114A2, CSTF2T, PTOV1, ARMC10, GTPBP6, ATF6, OSGIN1, NUDCD1, UBXN11, CITED2, ATP5MC2, PRCC, NUP62, TMED1, TNP2, GK2, LINC00526, LOC100129924, MIR3153, CARD19, KRTAP13-2, TFEC, MIR4291,
NDUFA11, BICC1, MIR3178, ASF1B, SHOC1, LOC145663, SPAG5, ARHGEF38, MYZAP, LOC340037, SCYL2, MIR199B, MIR595, LOC100131691, PAX9, ACADVL, REEP6, ANO10, OPA1, TMEM248, SRGAP3, CAP1, SNRNP200, SHPRH, SLC13A3,
MIR4668, FRG1, ESYT2, PRPF40A, RPSA, UPP2, MAGOH, TBL1X, POU4F1, CTNNBL1, GEM, LOC339803, PRMT1, SSNA1, ZEB2, FLJ21408, KIAA1328, POLR2E, PGK1, LRRC3, DRC9, TCEANC2, ZKSCAN8, CRKL, DHRS3,
CACNG5, CHMP2A, H1-2, LCMT2, CDK9, FHOD3, PARS2, NFATC2IP, SLA2, PAN3-AS1, KDM4D, RAD51L3-RFFL, ST6GALNAC1, H2AC8, SNORD16, NIBAN1, HCG11, AMN, SLC25A1, IMPDH1, TRIM62, ISYNA1, ARID5B, SNORA36B, CSAD,
CDC14A, SNORA64, AHI1, CEP192, AFMID, LOC100630918, CUL9, RPLP1, MTF2, BCRP3, GORASP2, TMEM209, KIFC3, ZNF767P, FXYD3, IMP4, WASF2, PPP4R1, RCHY1, MIR3122, MCRIP1, LCA5L, SART1, HERC1, SNORA46,
MYD88, LOC441666, CAP2, CHTF8, XRCC3, SNORD114-30, C20orf96, LOC100506207, WDR4, TUBA1B, POFUT4, TUBB2A, JDP2, ADPRS, RPL28, TMPPE, NET1, OGG1, AKR7A2, CCT6B, ATL2, SLC6A19, MSI2, TKFC, PRF1,
HP1BP3, CCDC9, ERCC6L, SNORA71B, ABHD1, EFHC1, ERI3, SYT5, MUC1, SPRED3, EIF2AK3, MIR4256, ZNF583, CACNB3, MIR3648-1, RGS2, SPTLC1, PLCL2, PHF21A, MTPN, DDX11L10, PAK4, CSNK2A1, CITED4, EHD1,
ACADS, OR1L1, ARHGEF19, THNSL1, APEX1, MIR3960, ATL1, NUDT13, CSAG1, NTRK1, ZNF322, HAO2, LOC728643, SNORD55, PPME1, CDC42SE1, RBM27, GAN, CLPTM1L, VIPR2, TOMM40L, SLC1A5, SCN9A, SOFU1, PIK3C3,
AMPD2, ADH7, ARHGAP4, QSOX2, FOXN2, PPP2R5D, SARM1, TFF3, MIR4254, PRPF38B, SNORD18B, ZBTB35, SDR39U1, SSBP2, CLDND2, FSIP2, RFX3, HBP1, ELMOD2, CFAP36, DENND1C, MIR4260, SNORA17A, MGC16703, DRGX,
ODF2, CTCFL, CNR2, NDUFV1, NAF1, AKAIN1, PNP, CACTIN-AS1, B3GALT1, RBM39, CRYGN, ZNF847P, ZNF565, SZT2, LOC100130557, TNFSF9, ADK, RALGPS1, ADGRL1, H2BC11, VPS26A, BEX4, LOC255654, DTX1, HINT1,
ARHGAP15, IZUMO1, OR51V1, P2RX6P, TBC1D3, ELP2, CETN1, DYNLRB1, CREBBP, UTP4, BSPH1, AKNA, LUC7L3, FADD, B4GALT1, FTSJ1, TNNC2, MN1, CCDC97, SNORA30, BICD2, KDM4A, DDAH2, ALKBH6, DEPDC4,
ADORA3, DIXDC1, LPIN2, HDAC6, HIGD1A, RBM48, ZSCAN4, CDCA7, SNORD114-24, WDR74, ANKRD13D, OR1L8, PRR15L, SPRING1, H2AC21, SNORD114-28, MIR3064, ZBTB26, PRLH, HOXB3, ILRUN, MC3R, EIF4A3, MBD5, FNDC11,
SNORA77, CPLX1, SMARCD3, MAGI3, ZBTB41, RTP3, MIR3127, PPIL4, TRIR, HSD11B1, CNPY3, KLHL22, AIFM1, CISD2, NPY4R, ZNF718, FLT3LG, USP16, ATF4, ALKBH7, HSD11B2, MLEC, UBE2D3, ACAA1, ALDOA,
CRAT, BRD3OS, CYSTM1, TEAD3, OR13C3, SUPT3H, BBC3, SNORA17B, SCNN1B, MEF2B, HSPBP1, AKAP8L, PPP1CB, CYP2F1, MIR3128, KCNA2, ITGAX, OR2W5, TAS1R2, HDAC5, PGBP, BCLAF1, COX20, CELF3, NUDC,
AP1S1, NALF1, LRCH4, BRD3, SNAP29, FSD2, TSGA13, MIR4277, KRT78, SH2D2A, SLC35E1, RIOK1, FANCD2, SPI1, TRIM48, HACL1, DMWD, TICAM1, ZBTB45, ERBB3, ZEB2-AS1, IMPDH2, HEPH, RNF166, KBTBD4,
ZMYND8, STARD3, LRPPRC, MIR4276, ARTN, SUPT4H1, BTD, UNK, ENG, SP1, DCAF11, SLC25A42, SKOR1, FUT2BP, TNIP2, SLC25A45, SLC45A4, PRTFDC1, EML2, CD320, FRG1BP, MOB3C, USP53, LOC100507003, PTGES3,
OR1S1, NR1D1, RAB38, TUBB1, FAM117A, MIR3196, FXYD7, ZNF526, NDUFS2, CDC27, TMED7-TICAM2, MICALL2, C14orf119, SART3, ESRRG, LETMD1, S100PBP, C19orf81, HOMEZ, M6PR, NR1H2, DGCR11, OVGP1, C2CD3, UBAC1,
GRWD1, JUNB, RABGGTA, ZNF396, HNRNPUL1, GZMM, DDX27, ATP6V1F, ZNF397, CFAP57, MIR3614, MEMO1, HABP4, PRSS58, MORN5, MRPL10, MAPRE3, ZNF446, OPA3, LOC100129534, QTGAL, TPTEP1, ACSS2, LOC100507218
